Organism: Canis lupus familiaris
Source: Gene Ontology annotations
Aspect: biological process
Evidence codes: IBA biological aspect of ancestor; IEA electronic annotation

Genes annotated directly (2):
- LOC119865014: involved in, IEA
- CYP27B1 (cytochrome P450 family 27 subfamily B member 1): involved in, IBA; IEA

GO term: vitamin D3 biosynthetic process
The chemical reactions and pathways resulting in the formation of vitamin D3.
Identifier: GO:1901755
Synonyms: calciol anabolism; calciol biosynthesis; calciol biosynthetic process; calciol formation; calciol synthesis; cholecalciferol biosynthesis
Parent terms: is a vitamin D biosynthetic process; is a polyol biosynthetic process
